# STAT5B (signal transducer and activator of transcription 5B)

Organism: Homo sapiens
Source: ChEA3 tissue library, heart
Content: genes co-expressed with the factor in samples of this tissue

Co-expressed genes (300):
PF4, SAFB2, KANSL3, SNX27, PRUNE1, ABCB6, KRI1, GPCPD1, SDE2, C9orf78, SLTM, CYP27A1, GUCY1B1, ELP4, TLR3, ZNF607, CAPN15, ZNF397, IKBKGP1, BEND2, SNURF, AC019109.1, RP11-424C20.2, P2RY10, TMCO5B,
ADAM5, MMD, ST20, AC004381.6, TMCC2, DKK2, NXF1, RBM15, HERC5, VAMP8, TATDN1, ISLR2, TMEM170A, VPS33A, PTK2, PLA2G12A, SKINT1L, EIF5A2, ST8SIA1, CCDC92, TEX264, ADO, UBAC1, RP11-458D21.5, TBC1D15,
PEDS1, ZNF277, CISH, PCF11, GRPEL2, AGPAT5, SHROOM4, PGGT1B, SLA2, C6orf62, LIG3, MTND4P35, TSC22D3, FAM20B, TPST2, SSH1, KPNA1, SARNP, PNKD, GSK3B, AP1S2, MTSS2, DIAPH1, ACSL4, GOSR1,
PEAR1, CASP3, SRP9, NFATC1, RNASEK, TSC22D4, UBE2A, CBR1, AKIRIN2, CACTIN, FRMD3, FOXP1, HERC2P9, ZNF584, KXD1, PHTF2, GMEB2, CCHCR1, RUBCN, THOC2, HOMER2, SYK, KAT7, NMT1, PTPN6,
MOB2, CLASP1, TRPV3, PTPRN2, ABHD1, RGL4, ALOX5AP, CDC42BPB, KBTBD6, H2AC8, WRNIP1, MXD1, PCMTD1, SLC35E2A, DHX38, SLAMF6, NPTXR, SLC25A25, TRIM47, TTLL11, ZFAND3, RSKR, ANKRD12, STX11, ALOX12,
NIF3L1, QTRT2, TMEM218, FPR2, TTLL10, PRKCB, ZNF350, TAGAP, HTN1, SLC14A2, NACAD, ZNF177, LACTB, BSN, DAPK3, CYP27C1, OSM, FAM186B, ELFN1, NFKBID, RNF19B, CTNNA2, SLC6A20, SLC11A2, AGPAT3,
PRKCD, TESK2, GP1BA, DNALI1, SLC35D4, STPG1, ELMOD1, SLC10A6, SPATA33, ZNF513, GPR88, RP11-482L11.1, TRPM8, C7orf25, ESPNL, PAPOLA, MCHR1, AC018442.1, RP11-713H12.2, GLRA4, KRT8P42, MIA2, DRC1, HSPA8P5, WDR87,
ADAMTS7P3, MARK2P17, RP11-578F21.4, OR5M7P, RP11-146F11.3, OR2T3, RP11-359P18.7, TLCD3B, CYP4F22, NMUR2, FEN1P1, CALHM4, SYCN, DBX1, RP11-510M2.4, FAM170A, SLC25A1P1, FKBP1C, SMAD7, GPR32, HDGFL1, OR2T34, VN1R64P, MUCL1, AC009120.8,
OR10G9, KRT8P34, RP11-209D20.2, KRT83, GOLM2P1, SH2D4B, KRT8P37, COL6A5, KRT8P13, KRT8P21, WNT4, RP4-673D20.3, FAM227B, DPY19L2P3, RPL23AP75, ZNF239, KRT8P50, MARF1, HCLS1, SLC29A1, RSAD2, NWD1, RGSL1, OPRK1, BRD4,
AMER2, GNA12, SORCS2, PPP1R1B, RTN4RL2, CEP128, RPH3AL, BANK1, SLC7A4, ADAMTS17, RP11-334L9.1, SLC25A38, OLA1P3, PACC1, ADGRA3, CHRNB2, RBP5, F2, SEC14L4, CFI, CSK, RPSAP52, GLB1L3, IDH3B, WDFY4,
ZNF639, EPHB6, EVC2, SNX20, HOXA11, CRLF3, ZNF596, APBA1, DHRS2, DYNC2I1, CUX2, OSBP2, DARS1, SLC13A3, RIOX2, LRAT, ZNF112, DIP2A, LEO1, PLPP2, APLF, THSD1, ILF2, FOXD1, SLC9A6,
FIS1, INPP5A, LBX2, MRPS5, NCR3LG1, SNW1, LRRC8C, KEAP1, MLLT3, AFTPH, KLHL29, MAVS, H4C1, CCDC82, NECTIN3, ZNF414, JARID2, MED19, TARBP2, STK31, CAT, IRX3, PABPC5, RGS2, CIAO1
